# trastuzumab pharmacodynamics pathway

Organism: Homo sapiens
Source: Rat Genome Database Pathway Ontology annotations
Evidence codes: EXP inferred from experiment

The pathway of trastuzumab-target interaction and of the biochemical or physiological responses to drug. The drug interferes with the epidermal growth factor receptor 2, overexpressed in certain cancer types. Genetic variations can cause differences in the response of the organism to the drug.

Genes annotated directly (1):
- EGFR (epidermal growth factor receptor): EXP from SMPDB

Identifier: PW:0002353
Parent terms: is a trastuzumab drug pathway
